positive regulation of telomeric D-loop disassembly
Rattus norvegicus, Gene Ontology annotations

Any process that activates or increases the frequency, rate or extent of telomeric D-loop disassembly.

Identifier: GO:1905840
Synonyms: up regulation of telomeric D-loop disassembly; up-regulation of telomeric D-loop disassembly; upregulation of telomeric D-loop disassembly
Parent terms: is a positive regulation of telomeric loop disassembly; is a regulation of telomeric D-loop disassembly
Regulates: positively regulates telomeric D-loop disassembly
Aspect: biological process
Evidence codes: ISO sequence orthology

Genes annotated directly (1):
- Pot1 (protection of telomeres 1): involved in, ISO
